Organism: Homo sapiens
Source: miEAA, GO Annotations indirect mature

microRNAs (31):
hsa-miR-6875-3p hsa-miR-4733-3p hsa-miR-6744-3p hsa-miR-3176 hsa-let-7b-5p hsa-miR-16-5p hsa-miR-124-3p hsa-miR-660-3p hsa-miR-6749-3p hsa-miR-6855-5p hsa-miR-6881-3p hsa-miR-4757-5p hsa-miR-3661 hsa-miR-193b-5p hsa-miR-155-5p hsa-miR-4691-5p hsa-miR-6792-3p hsa-miR-6829-3p hsa-miR-2116-3p hsa-miR-877-3p hsa-miR-492 hsa-miR-1281 hsa-miR-6878-3p hsa-miR-30a-5p hsa-miR-4778-3p
hsa-miR-6791-3p hsa-miR-631 hsa-miR-6890-5p hsa-miR-3922-3p hsa-miR-3170 hsa-miR-5193

microRNA set: L-alanine transmembrane transport (GO:1904557)
